Organism: Homo sapiens
Source: TFLink, small-scale evidence

Targets (2):
- EAF1 (ELL associated factor 1): inferred by curator [TRRUST]; PMID 29087512, 17395368
- EAF2 (ELL associated factor 2): inferred by curator [TRRUST]; PMID 29087512, 17395368

Transcription factor: TFPT (TCF3 fusion partner)
